Gene list: Nephronophthisis 1
Species: Homo sapiens
Database: Enrichr library Rare Diseases GeneRIF ARCHS4 Predictions
Set type: genes associated with a disease
Resource: https://www.ncbi.nlm.nih.gov/gene/about-generif

Genes (200):
AC026348.1, ADGB, ADRB1, AGBL2, AK7, AKAP14, AKAP9, ALMS1, ANKRD66, ARHGAP39, ARMC3, BBOF1, BBS1, C11orf97, C6orf118, C7orf57, CAPSL, CC2D2A, CCDC146, CCDC24, CCDC30, CCDC33, CCDC40, CCDC78, CDHR3,
CEP126, CETN2, CFAP100, CFAP126, CFAP144, CFAP157, CFAP206, CFAP221, CFAP276, CFAP43, CFAP44, CFAP45, CFAP46, CFAP47, CFAP52, CFAP54, CFAP57, CFAP65, CFAP70, CFAP91, CHD7, CIBAR2, CIMAP3, CLXN, CNGA4,
CPLANE1, CR392000.1, CRIP2, CSPP1, DAW1, DCDC1, DENND2B, DNAAF1, DNAAF11, DNAAF8, DNAH10, DNAH11, DNAH12, DNAH2, DNAH3, DNAH5, DNAH6, DNAH7, DNAH9, DNAI1, DNAI3, DNAI4, DNAI7, DNAJA4, DNAL1,
DNALI1, DRC1, DRC3, DRC9, DYNC2H1, DYNLRB2, DZIP3, EFCAB12, EFCAB6, EFHC1, EPB41L4A, EXOC6B, FAM216B, FAM227A, FAM229B, FAM81B, FANK1, FBXL2, FHAD1, FILIP1, FRMPD2, FSIP1, FZD3, GOLGA4, GOLGB1,
GSTO2, GTF2IRD2, HOATZ, HSPA4L, HYDIN, IFT140, IFT172, IFT22, IFT38, IFT46, IFT81, INTU, KATNAL1, KIF21A, KMT2A, LDLRAD1, LRRC43, LRRC71, LRRIQ1, MAP3K19, MAPK15, MARCHF10, MDH1B, MEIOC, MLF1,
MORN5, MPDZ, MS4A8, MYLK3, NALCN, NCKAP1, NEK10, NEK11, NPY6RP, NWD1, ODAD1, ODAD2, ODAD3, ODF2L, OSCP1, PATJ, PCM1, PLEKHA1, PLEKHA5, PPIL6, PPP1R9A, PSD3, PTK2, PTPN21, RAB3IP,
RASEF, RFX3, RGS22, RIBC1, RSPH1, RSPH10B, RSPH4A, SAXO2, SNTN, SORBS2, SPA17, SPAG16, SPAG17, SPAG6, SPAG8, SPATA18, SPEF1, SPEF2, SPMIP6, STARD9, STK33, TACC2, TCTN1, TCTN2, TEKT1,
TEKT2, TEX9, TMEM231, TMEM232, TOGARAM1, TOGARAM2, TPPP3, TSNAXIP1, TTC21A, TTC29, TTLL9, TUSC3, UBE3A, UBXN10, VWA3A, VWA3B, WDR19, WDR38, WDR49, WDR90, ZBBX, ZBTB20, ZC3H6, ZMYND10, ZSCAN18
